RAB3B
Homo sapiens, miEAA, NPInter mature

microRNAs (27):
hsa-miR-423-3p, hsa-miR-195-3p, hsa-miR-3151-5p, hsa-miR-589-3p, hsa-miR-4265, hsa-miR-486-3p, hsa-miR-3184-5p, hsa-miR-15b-3p, hsa-miR-26a-1-3p, hsa-miR-34c-3p, hsa-miR-449a, hsa-miR-194-5p, hsa-miR-424-3p, hsa-miR-449b-3p, hsa-miR-16-1-3p, hsa-miR-4296, hsa-miR-34a-3p, hsa-miR-4302, hsa-miR-512-3p, hsa-miR-574-3p, hsa-miR-4270, hsa-miR-942-5p, hsa-miR-3147, hsa-miR-497-3p, hsa-miR-15a-3p,
hsa-miR-4322, hsa-miR-27b-3p
